Organism: Homo sapiens
Source: Harmonizome dataset GO Cellular Component Annotations 2023
Set type: cellular component
Association: gene-cellular component associations from curated gene annotations
Measurement: association by literature curation

Genes (42):
- RPS2 (ribosomal protein S2)
- RPS14 (ribosomal protein S14)
- RPSA (ribosomal protein SA)
- EIF2S1 (eukaryotic translation initiation factor 2 subunit alpha)
- RPS27A (ribosomal protein S27a)
- RPS10 (ribosomal protein S10)
- RPS13 (ribosomal protein S13)
- RPS18 (ribosomal protein S18)
- RPS5 (ribosomal protein S5)
- RPS7 (ribosomal protein S7)
- RPS21 (ribosomal protein S21)
- RPS8 (ribosomal protein S8)
- RPS23 (ribosomal protein S23)
- RPS29 (ribosomal protein S29)
- RPS26P11 (ribosomal protein S26 pseudogene 11)
- RACK1 (receptor for activated C kinase 1)
- RPS20 (ribosomal protein S20)
- RPS4Y1 (ribosomal protein S4 Y-linked 1)
- RPS19 (ribosomal protein S19)
- DHX29 (DExH-box helicase 29)
- FAU (FAU ubiquitin like and ribosomal protein S30 fusion)
- RPS15 (ribosomal protein S15)
- RPS10P5 (ribosomal protein S10 pseudogene 5)
- RPS27L (ribosomal protein S27 like)
- RPS28 (ribosomal protein S28)
- RPS27AP5 (ribosomal protein S27a pseudogene 5)
- RPS6 (ribosomal protein S6)
- RPS11 (ribosomal protein S11)
- RPS3A (ribosomal protein S3A)
- RPS4Y2 (ribosomal protein S4 Y-linked 2)
- RPS17 (ribosomal protein S17)
- UBA52 (ubiquitin A-52 residue ribosomal protein fusion product 1)
- RPS27 (ribosomal protein S27)
- RPS24 (ribosomal protein S24)
- RPS15A (ribosomal protein S15a)
- RPS4X (ribosomal protein S4 X-linked)
- RPS26 (ribosomal protein S26)
- RPS16 (ribosomal protein S16)
- RPS9 (ribosomal protein S9)
- RPS3 (ribosomal protein S3)
- RPS25 (ribosomal protein S25)
- MRPS12 (mitochondrial ribosomal protein S12)

Set: cytosolic small ribosomal subunit
The small subunit of a ribosome located in the cytosol. (Gene Ontology, GO_0022627)
Link: http://amigo.geneontology.org/amigo/term/GO:0022627
